Organism: Mus musculus
Source: Alliance of Genome Resources curated wild-type expression
Aspect: anatomical structure
Further genes annotated only to more specific terms: 1196

Genes expressed here (35):
- Adamts1 (ADAM metallopeptidase with thrombospondin type 1 motif 1): (TS26, RNA in situ) PMID:12049787
- Aqp1 (aquaporin 1): (TS27, immunohistochemistry) PMID:39137214; (TS26, immunohistochemistry) PMID:39137214; 2 more
- Arf6 (ARF GTPase 6): (TS27, RNA in situ) PMID:21069828
- Cblc (Cbl proto-oncogene c): (TS28, RNA in situ) PMID:11162497
- Cdh1 (cadherin 1): (TS23, immunohistochemistry) PMID:39639083; (TS20, immunohistochemistry) PMID:23862974; 2 more
- Cdkn2a (cyclin dependent kinase inhibitor 2A): (TS28, immunohistochemistry) PMID:35159350; (TS26, immunohistochemistry) PMID:35159350; 3 more
- Dstyk (dual serine/threonine and tyrosine protein kinase): (TS20, immunohistochemistry) PMID:23862974; (TS23, immunohistochemistry) PMID:35216141; 1 more
- Etl4 (enhancer trap locus 4): (TS23, RNA in situ) PMID:26678520
- Eya1 (EYA transcriptional coactivator and phosphatase 1): (TS21, RNA in situ) PMID:20956555
- Fgfr2 (fibroblast growth factor receptor 2): (TS23, immunohistochemistry) PMID:23862974
- Fgfrl1 (fibroblast growth factor receptor-like 1): (TS22, RNA in situ) PMID:22432025; (TS26, RNA in situ) PMID:22432025
- Fxyd2 (FXYD domain-containing ion transport regulator 2): (TS28, immunohistochemistry) PMID:9396759
- Gfra1 (glial cell line derived neurotrophic factor family receptor alpha 1): (TS20, RNA in situ) PMID:9697851
- Hmga1 (high mobility group AT-hook 1): (TS20, RNA in situ) PMID:8957086
- Irx3 (Iroquois related homeobox 3): (TS22, RNA in situ) PMID:17610272
- Limk1 (LIM domain kinase 1): (TS26, immunohistochemistry) PMID:21167960
- Lrp2 (low density lipoprotein receptor-related protein 2): (TS25, immunohistochemistry)
- Lrrk2 (leucine-rich repeat kinase 2): (TS22, RNA in situ) PMID:23675505; (TS22, RNA in situ) PMID:20403420; 2 more
- Mycn (Mycn proto-oncogene, bHLH transcription factor): (TS21, knock-in reporter) PMID:24397388
- Pax2 (paired box 2): (TS23, immunohistochemistry) PMID:28535371
- Pkd1 (polycystin 1, transient receptor potential channel interacting): (TS28, knock-in reporter) PMID:11593033; (TS22, immunohistochemistry) PMID:10677526
- Pkd2 (polycystin 2, transient receptor potential cation channel): (TS28, immunohistochemistry) PMID:10409293
- Rbck1 (RanBP-type and C3HC4-type zinc finger containing 1): (TS21, RNA in situ) PMID:20956555
- Saa2 (serum amyloid A 2): (TS24, immunohistochemistry) PMID:19321596; (TS25, immunohistochemistry) PMID:19321596; 1 more
- Sharpin (SHANK-associated RH domain interacting protein): (TS21, RNA in situ) PMID:20956555
- Six2 (sine oculis-related homeobox 2): (TS20, immunohistochemistry) PMID:32017326; (TS27, RNA in situ) PMID:33197428
- Smad1 (SMAD family member 1): (TS27, immunohistochemistry) PMID:22114682
- Smad5 (SMAD family member 5): (TS27, immunohistochemistry) PMID:22114682
- Smad9 (SMAD family member 9): (TS27, immunohistochemistry) PMID:22114682
- Snhg5 (small nucleolar RNA host gene 5): (TS28, RNA in situ) PMID:41507385
- Stc1 (stanniocalcin 1): (TS26, RNA in situ) PMID:11146507; (TS26, immunohistochemistry) PMID:11146507
- Tgm2 (transglutaminase 2, C polypeptide): (TS27, immunohistochemistry) PMID:23896968; (TS24, immunohistochemistry) PMID:23896968; 1 more
- Tmem47 (transmembrane protein 47): (TS28, immunohistochemistry) PMID:17195181
- Wnt9b (WNT family member 9B): (TS24, RNA in situ) PMID:12573259
- Wt1 (WT1 transcription factor): (TS26, immunohistochemistry) PMID:21167960; (TS25, immunohistochemistry) PMID:11001926

Structure: nephron
Identifier: EMAPA:35592
Parent terms: part of metanephros
Child terms with annotated genes: early nephron (1143); mature nephron (862); nephron epithelium (3)
